Transcription factor: ZNF586 (zinc finger protein 586)
Species: Homo sapiens
Database: DoRothEA, low-confidence levels D and E
Confidence scale: A (highest, curated) to E (lowest, predicted from motifs or co-expression)

Confidence E, positive mode of regulation (521):
FXYD1, PPP1R8, PCDH1, FIP1L1, GMDS, SPIDR, UEVLD, ZNF548, CDC42EP1, PRRT1, CARNMT1, HTR3E, GDF3, MED21, LILRA6, SORCS3, S100A10, INO80E, CBFA2T2, PGA3, MEGF8, AVPR1B, IBA57, MAGOH, RAB7B,
YAF2, SULT1A3, CDH22, BTN3A1, SMURF2, ZNF544, ATOH1, NAPEPLD, QTMAN, PITPNM3, CTTNBP2NL, BDKRB2, C1orf54, SEMA4A, TBX19, DAAM2, KCNC1, SRSF1, KLC2, SMARCC1, CCSER1, CLIC5, PITX2, C2CD2, UTP14A,
SMIM14, STMN4, IGSF1, WDR13, ADAMTS9, FAAP24, PSTPIP2, DPP3, IWS1, OVOL1, DUS3L, AGBL4, FUCA1, DHRS3, STPG1, ZNF138, GARIN1B, OR4C3, VAT1L, ZBED8L, MTMR1, CCDC30, EIF5A2, MIA, ZNF17,
ZFP62, PPIL2, TMPRSS3, ERCC2, KLF5, RGS7BP, HOOK2, NOTCH4, PKD2L2, RBMX, WRN, PRSS16, KCNC4, KANK4, IGSF9, FRY, E2F5, MTIF2, NANOG, MRPL22, TCF7L2, PLEKHG7, PRSS45P, CCDC6, DPEP1,
SRP68, SLC35A3, CD151, ZCWPW1, CHIT1, STING1, TPP1, SLC35A2, ZNF207, ENO3, SLC14A2, CCDC90B, ZBTB22, KIFC3, NIPBL, WWP2, TNFSF18, PROP1, GPHRB, DIS3L2, KCNH8, SFT2D1, PIK3R6, PTPN7, PDE7A,
VCX3B, NOP14, GRIA4, NME9, FAH, IQCF3, OR1Q1, MUTYH, TNNC2, GDAP2, RAPGEF6, PGA5, OTULIN, GJC2, KRTAP5-9, VPS37A, LPO, AIF1, OLFM4, ZNF658, ATG4B, TAFA1, SECISBP2, TARDBP, BBS9,
SULF1, SCAMP5, ATF3, OR2G6, TAF6, COA4, MDN1, TRABD2A, ZNF417, MYEF2, DTNB, KCNAB3, TMEFF2, FAM153B, TEX13B, NELFCD, SQOR, ZNF776, S100A13, RCOR1, ZNF587, CELF6, PHYKPL, MYF6, SLC2A14,
PCDHGB1, RASGRP1, APOBR, NHERF2, ATAD2B, RHOA, EPHX1, ZNF140, ASB2, ARAF, ZNF584, JMJD7-PLA2G4B, RASGRF1, DNASE1L1, ARID5A, PLAAT4, SCN7A, TEAD4, OFD1, PFDN4, IQCB1, NOX5, EPHX2, OR1K1, MYB,
SPHK1, TPM2, PTPN3, HBB, HSPB7, GRIN3A, IGSF23, FLVCR2, NVL, LAPTM4A, ADAMTS17, UBR4, ATP2C2, CRMP1, KRT79, RPL36, RABGAP1L, MYL6B, ZBTB17, ZNG1E, PRSS50, ZNF774, ZNF571, GPBP1L1, SHROOM4,
HDAC1, TAF7, MCUB, ZNF44, PLA2G15, AGO1, IL23R, RPAIN, SSTR5, SHC1, ACADL, SLC7A9, TNFSF13B, ANKRD13A, OTOGL, B3GALT5, PRKCD, ZFP92, MED6, MIPOL1, AQP11, CLEC4M, RBM10, CRLF3, IL16,
ATP1A3, CFAP161, UTP6, KRTAP1-5, ZNF418, ACADVL, JMJD1C, PCDHA11, R3HDM2, FBXO46, RSRP1, KCNJ5-AS1, KIAA1217, TG, CARMIL2, CNPY3, EPB41L2, ZNF550, ITGB7, SRSF3, TADA3, TMOD3, EMC9, MAP1B, LIN28A,
MCCD1, OR4C6, TEFM, HLA-F, SCYL1, NTMT1, PTK2B, PCYT1B, LRRFIP2, RBM39, LRP1, NAPB, AKAP6, CCDC167, ZNF532, RARS2, CLMB, NEDD4L, ALG6, MTO1, BANP, IFT122, CD177, PYGO2, ERC2,
S100Z, NOS1, FGFR1OP2, AP4S1, CDH4, TDG, TNS1, THOC2, ACTR3, ZKSCAN1, ITPK1, GBA2, SV2A, TBX10, GRIK5, S100B, ITPA, CHTOP, GRM4, CTIF, COL24A1, EIF4B, DISC1, CORO2B, PKP1,
NFYA, ENTPD2, POU5F1, ZNF782, KLHDC4, ANK2, NRL, PABPC1L, RASD2, FUT5, POU6F1, BTN3A2, HEY2, SH2B3, MSANTD4, TESMIN, CCNB1IP1, ARHGAP9, HAUS5, CD1B, TBC1D19, C11orf65, MORC3, PIAS3, WAC,
ZNF45, NSUN4, C9, RUBCNL, ABI1, SULT1E1, IQCK, DHX32, SNX27, DLGAP1, TEDC2, LIMA1, MPZL3, TRIM8, ZNF136, STAMBPL1, PCDH10, KIF17, SCAMP3, PITPNM1, NUFIP1, DUSP10, RIMOC1, NPR3, RNF122,
GPBP1, SLFNL1, CEP97, ZHX3, MEF2C, RBPMS, SERPINB9, RBM22, TRMT13, MED24, SIGLEC12, ZNF443, SPICE1, SAFB, TMEM161B, BFSP1, ZNF394, ZNF878, ANO7, ZNF565, NOD2, KLHDC9, NSD3, RXRA, HNRNPD,
MAX, KDM2A, TACC1, G6PC3, DEPDC5, TRIM72, LRFN2, ANTXRL, ZIC2, PRB1, SSBP4, SAMD9, RBM12B, PIEZO1, PRPF38A, FLT1, KCNK3, TTC22, TRIO, SIX4, NGLY1, INTS13, CATSPERH, CELF2, KRT78,
EED, KCNK1, RNF111, DEPTOR, AKT2, EIF6, JADE2, CROCC, LTBP4, MYLK3, S100A1, PPT2, SNAPC3, ZNF552, CALHM3, CLK3, OR6C3, RNF128, KAZN, OPN1SW, SLC6A16, PGA4, NUP58, CENPI, DPP8,
POFUT4, CNDP1, LSM8, MAL2, ZNF493, ZNF276, DHX34, SLC2A4RG, PIF1, SLC25A19, TRMT2B, FAM236B, ZNF814, NEUROG2, HDAC5, PKD2, CKMT2, MTMR14, STARD13, SCN8A, HMGN1, PIBF1, PPIA, JRK, OR2Y1,
KCNK6, PSCA, ACMSD, CHRM5, OPRM1, CHST11, KIRREL1, C2orf68, ZACN, VASN, NDUFA9, CLCNKA, DDAH2, GPR150, SLC22A6, PAM, LRIG3, MLLT11, MYO7A, RTP4, ADAMTSL5, SPPL3, GBP4, RBM46, CALM1,
ELK4, NPLOC4, DEFB124, XAF1, SCLT1, ERCC6, SNX29, ZNF778, KDM4C, RIMS2, PRB2, CCNT2, BRMS1L, ZNF274, METAP1, DSTN, MROH2B, LPIN1, GPC6, MAP3K21, UTS2R
